GO term: mitochondrial promoter sequence-specific DNA binding
Species: Rattus norvegicus
Database: Gene Ontology annotations
Description: Binding to a DNA region that controls the transcription of the mitochondrial DNA.
Identifier: GO:0001018
Parent terms: is a transcription cis-regulatory region binding
Aspect: molecular function
Evidence codes: IEA electronic annotation; ISO sequence orthology; ISS sequence or structural similarity

Genes annotated directly (2):
- Lonp1 (lon peptidase 1, mitochondrial): enables, ISO
- Tfam (transcription factor A, mitochondrial): enables, ISS; IEA; ISO

Shown not to apply (1):
- Lonp1 : enables, ISO
